# 6-phosphofructo-2-kinase activity

Organism: Candida albicans SC5314
Source: Gene Ontology annotations
Aspect: molecular function
Evidence codes: IBA biological aspect of ancestor; IEA electronic annotation

Catalysis of the reaction: beta-D-fructose 6-phosphate + ATP = beta-D-fructose 2,6-bisphosphate + ADP + 2 H+.

Genes annotated directly (4):
- CAALFM_C111080WA (6-phosphofructo-2-kinase): enables, IEA; IBA
- CAALFM_C102320CA (bifunctional fructose-2,6-bisphosphate 2-phosphatase/6-phosphofructo-2-kinase): enables, IEA; IBA
- CAALFM_CR08550WA (fructose-2,6-bisphosphatase): enables, IBA
- PFK26 (Pfk26p): enables, IBA

Identifier: GO:0003873
Parent terms: is a phosphofructokinase activity
